abnormal gonad rudiment morphology
Mus musculus, Mouse Genome Informatics, Mammalian Phenotype annotations of single-gene genotypes

any structural anomaly of the undifferentiated mesoderm that gives rise to the gonads

Identifier: MP:0005651
Synonyms: abnormal gonad mesenchyme
Parent terms: is a abnormal reproductive system development

Genes whose perturbation gives this phenotype (2):
- Pbx1 (pre B cell leukemia homeobox 1): Pbx1<tm1Mlc>/Pbx1<tm1Mlc> PMID:14595835
- Scrib (scribbled planar cell polarity): Scrib<tm1.2Phum>/Scrib<tm1.2Phum> PMID:21965329
